Organism: Homo sapiens
Source: Harmonizome dataset Pathway Commons Protein-Protein Interactions
Set type: interacting protein
Association: protein-protein associations from low-throughput or high-throughput protein-protein interaction data
Measurement: association by data aggregation

Genes (10):
ADORA2A DAGLA DAGLB GNA15 GNAI1 GNAI2 GNAI3 HCRTR1 MET RAP1GAP

Set: CNR1
cannabinoid receptor 1 (brain). This gene encodes one of two cannabinoid receptors. The cannabinoids, principally delta-9-tetrahydrocannabinol and synthetic analogs, are psychoactive ingredients of marijuana. The cannabinoid receptors are members of the guanine-nucleotide-binding protein (G-protein) coupled receptor family, which inhibit adenylate cyclase activity in a dose-dependent, stereoselective and pertussis toxin-sensitive manner. The two receptors have been found to be involved in the cannabinoid-induced CNS effects (including alterations in mood and cognition) experienced by users of marijuana. Multiple transcript variants encoding two different protein isoforms have been described for this gene. [provided by RefSeq, May 2009] (NCBI Entrez Gene Database, 1268)
Link: http://www.ncbi.nlm.nih.gov/gene/1268
